Organism: Homo sapiens
Source: Probes & Drugs

Targets (6):
- RTT109: biochemical pActivity 5.82
- KEAP1 (kelch like ECH associated protein 1): biochemical pActivity 5.44
- KAT2A (lysine acetyltransferase 2A): biochemical pActivity 5.6
- BRAF (B-Raf proto-oncogene, serine/threonine kinase): cellular pActivity 6.61
- NFE2L2 (NFE2 like bZIP transcription factor 2): biochemical pActivity 5.44
- EP300 (EP300 lysine acetyltransferase): biochemical pActivity 6.29

Compound: PD148106
